GO term: oxidoreductase activity, acting on the aldehyde or oxo group of donors, disulfide as acceptor
Species: Aspergillus nidulans FGSC A4
Database: Gene Ontology annotations
Description: Catalysis of an oxidation-reduction (redox) reaction in which an aldehyde or ketone (oxo) group acts as a hydrogen or electron donor and reduces a disulfide.
Identifier: GO:0016624
Synonyms: oxidoreductase activity, acting on the aldehyde or oxo group of donors, disulphide as acceptor
Parent terms: is a oxidoreductase activity, acting on the aldehyde or oxo group of donors
Child terms with annotated genes: branched-chain 2-oxo acid dehydrogenase activity (2); oxoglutarate dehydrogenase (succinyl-transferring) activity (1); pyruvate dehydrogenase (acetyl-transferring) activity (3)
Aspect: molecular function
Evidence codes: IEA electronic annotation

Genes annotated directly (3):
- kgd1 (alpha-ketoglutarate dehydrogenase KGD1): enables, IEA
- ANIA_05162 (pyruvate dehydrogenase (acetyl-transferring) subunit E1 alpha pdhB): enables, IEA
- ANIA_01726 (thiamine pyrophosphate-dependent dehydrogenase E1 component subunit alpha): enables, IEA

Further genes annotated to more specific terms (3):
- ANIA_06708 (dihydrolipoyllysine-residue acetyltransferase pdhA)
- ANIA_08559 (uncharacterized protein)
- ANIA_09403 (pyruvate dehydrogenase (acetyl-transferring) subunit E1 beta)
